Organism: Homo sapiens
Source: Rat Genome Database disease ontology annotations
Evidence codes: IAGP association of genotype and phenotype

Genes annotated directly (1):
- STAT1 (signal transducer and activator of transcription 1): IAGP from ClinVar; IAGP from OMIM; IAGP from ClinVar PMID:12590259; 10 more

Disease: immunodeficiency 31B
A primary immunodeficiency disease characterized by impaired cellular responses to interferons A, B, and G resulting increased susceptibility to mycobacteria, Salmonella, and viruses that has material basis in homozygous or compound heterozygous mutation in the STAT1 gene on chromosome 2q32.2.
Identifier: DOID:0111944
Synonyms: IMD31B; IMMUNODEFICIENCY 31B, MYCOBACTERIAL AND VIRAL INFECTIONS, AUTOSOMAL RECESSIVE; predisposition to severe viral infection due to STAT1 deficiency; STAT1 deficiency, autosomal recessive; susceptibility to viral and mycobacterial infections due to STAT1 deficiency
Parent terms: is a autosomal recessive disease; is a primary immunodeficiency disease; is a Mycobacterium Infections; is a viral infectious disease
